ALK (Homo sapiens): relations recorded in curated interaction databases

ALK interacts with AAAS (IntAct/BioGRID) [PMID 35384245]; ABL2 (IntAct/BioGRID) [PMID 35384245]; ACBD3 (IntAct/BioGRID) [PMID 35384245]; ACSL3 (IntAct/BioGRID) [PMID 35384245]; ACTB (BioGRID) [PMID 16105984]; ACTN4 (BioGRID) [PMID 16105984]; ALDH3A2 (IntAct/BioGRID) [PMID 35384245]; ALKAL1 (IntAct) [PMID 26418745]; ALKAL2 (IntAct) [PMID 26418745]; ANKLE2 (IntAct/BioGRID) [PMID 35384245]; ARCN1 (IntAct/BioGRID) [PMID 35384245]; ARF4 (IntAct/BioGRID) [PMID 35384245]; ARFGAP3 (IntAct/BioGRID) [PMID 35384245]; ARHGAP9 (IntAct) [PMID 14968112]; ARHGEF10 (IntAct/BioGRID) [PMID 35384245]; ARHGEF2 (IntAct/BioGRID) [PMID 35384245]; ASNS (IntAct/BioGRID) [PMID 35384245]; ATP6V1F (IntAct/BioGRID) [PMID 35384245]; BCAR1 (BioGRID) [PMID 16105984]; BICD2 (BioGRID) [PMID 16105984]; C12orf57 (IntAct/BioGRID) [PMID 35384245]; CALM1 (BioGRID) [PMID 35384245]; CALM2 (IntAct/BioGRID) [PMID 35384245]; CALM3 (BioGRID) [PMID 35384245]; CANX (IntAct/BioGRID) [PMID 35384245].
ALK interacts with CASKIN1 (IntAct) [PMID 14968112]; CCDC115 (IntAct/BioGRID) [PMID 35384245]; CCDC6 (BioGRID) [PMID 35384245]; CDC14B (IntAct) [PMID 14968112]; CDC37 (IntAct/BioGRID) [PMID 35384245]; CDCA3 (IntAct/BioGRID) [PMID 35384245]; CDK13 (IntAct/BioGRID) [PMID 14968112]; CDK5RAP3 (IntAct/BioGRID) [PMID 35384245]; CENPF (IntAct/BioGRID) [PMID 14968112, 35384245]; CLCC1 (IntAct/BioGRID) [PMID 35384245]; COPA (IntAct/BioGRID) [PMID 35384245]; COPB1 (IntAct/BioGRID) [PMID 35384245]; COPB2 (IntAct/BioGRID) [PMID 35384245]; COPE (IntAct/BioGRID) [PMID 35384245]; CORO1C (BioGRID) [PMID 16105984]; CRKL (IntAct/BioGRID) [PMID 35384245]; CSPG4 (BioGRID) [PMID 33961781]; CYLD (IntAct/BioGRID) [PMID 35384245]; DDRGK1 (IntAct/BioGRID) [PMID 35384245]; DDX19A (IntAct/BioGRID) [PMID 35384245]; DGKZ (IntAct) [PMID 14968112]; DNAJA2 (IntAct/BioGRID) [PMID 35384245]; DNAJB11 (IntAct/BioGRID) [PMID 35384245]; DNAJB12 (IntAct/BioGRID) [PMID 35384245]; DNAJC3 (IntAct/BioGRID) [PMID 35384245].
ALK interacts with DPM1 (IntAct/BioGRID) [PMID 35384245]; DUSP19 (IntAct/BioGRID) [PMID 28065597]; EGLN1 (IntAct/BioGRID) [PMID 35384245]; EIF2S1 (IntAct/BioGRID) [PMID 35384245]; EIF4B (IntAct/BioGRID) [PMID 14968112]; EMD (IntAct/BioGRID) [PMID 35384245]; EPHA1 (IntAct/BioGRID) [PMID 14968112]; EPHA2 (IntAct/BioGRID) [PMID 33961781, 35384245]; EPHB2 (BioGRID) [PMID 14968112]; EPHB3 (IntAct) [PMID 14968112]; ERAP1 (BioGRID) [PMID 33961781]; ERBB2 (BioGRID) [PMID 30898150]; ERRFI1 (BioGRID) [PMID 19815557]; ESYT1 (IntAct/BioGRID) [PMID 35384245]; FAAP100 (IntAct/BioGRID) [PMID 35384245]; FAM171A1 (IntAct/BioGRID) [PMID 35384245]; FGFR4 (IntAct/BioGRID) [PMID 35384245]; FLII (BioGRID) [PMID 16105984]; FN3K (IntAct) [PMID 14968112]; FRS2 (IntAct/BioGRID) [PMID 35384245]; GAB1 (IntAct/BioGRID) [PMID 35384245]; GAK (IntAct/BioGRID) [PMID 14968112]; GGA3 (IntAct/BioGRID) [PMID 35384245]; GOPC (IntAct/BioGRID) [PMID 35384245]; GPC1 (BioGRID) [PMID 33961781].
ALK interacts with GPC4 (IntAct/BioGRID) [PMID 35384245]; GPR50 (BioGRID) [PMID 33961781]; GRB2 (IntAct/BioGRID) [PMID 9819383, 14968112, 16105984, 35384245]; GRB7 (IntAct) [PMID 14968112]; GXYLT1 (IntAct/BioGRID) [PMID 35384245]; H1-4 (IntAct/BioGRID) [PMID 30021884]; H1-5 (IntAct/BioGRID) [PMID 30021884]; HADHA (IntAct/BioGRID) [PMID 35384245]; HADHB (IntAct/BioGRID) [PMID 35384245]; HBA1 (BioGRID) [PMID 33961781]; HBA2 (BioGRID) [PMID 33961781]; HDLBP (BioGRID) [PMID 36244648]; HES1 (BioGRID) [PMID 35640677]; HGS (IntAct/BioGRID) [PMID 35384245]; HLA-A (IntAct/BioGRID) [PMID 35384245]; HSD17B12 (IntAct/BioGRID) [PMID 35384245]; HSP90AA1 (BioGRID) [PMID 22939624]; HSP90AB1 (IntAct) [PMID 22939624]; HSPA1A (BioGRID) [PMID 35384245]; HSPA1B (BioGRID) [PMID 35384245]; HSPA4L (IntAct/BioGRID) [PMID 35384245]; HSPA5 (IntAct/BioGRID) [PMID 35384245]; HSPA7 (BioGRID) [PMID 35384245]; HSPD1 (IntAct/BioGRID) [PMID 14968112]; HSPH1 (IntAct/BioGRID) [PMID 35384245].
ALK interacts with HYOU1 (IntAct/BioGRID) [PMID 35384245]; IKBKG (IntAct/BioGRID) [PMID 20098747]; INF2 (IntAct/BioGRID) [PMID 35384245]; INSL6 (IntAct) [PMID 14968112]; IRF7 (IntAct/BioGRID) [PMID 14968112]; IRS1 (IntAct/BioGRID/HPRD) [PMID 9174053, 14968112]; IRS4 (IntAct/BioGRID) [PMID 14968112]; ITK (IntAct) [PMID 14968112]; ITPR3 (IntAct) [PMID 14968112]; JAK2 (IntAct/BioGRID) [PMID 14968112]; JAK3 (IntAct/BioGRID/HPRD) [PMID 11850821, 14968112]; KATNB1 (IntAct/BioGRID) [PMID 35384245]; KIF14 (BioGRID) [PMID 31586073]; KRT18 (IntAct/BioGRID) [PMID 14968112]; KRT74 (IntAct/BioGRID) [PMID 14968112]; LEMD3 (IntAct/BioGRID) [PMID 33961781, 35384245]; LMNB1 (IntAct) [PMID 14968112]; LRBA (IntAct/BioGRID) [PMID 35384245]; LSG1 (IntAct/BioGRID) [PMID 35384245]; LTK (IntAct/BioGRID) [PMID 26418745, 35384245]; MAP2K4 (IntAct) [PMID 14968112]; MAP2K7 (IntAct/BioGRID) [PMID 14968112]; MAP3K1 (IntAct/BioGRID) [PMID 14968112]; MAP3K3 (IntAct) [PMID 14743216]; MAP3K4 (BioGRID) [PMID 14968112].
ALK interacts with MAP3K5 (IntAct/BioGRID) [PMID 14968112]; MAP4K5 (IntAct/BioGRID) [PMID 35384245]; MAPK1 (BioGRID) [PMID 14968112]; MAPK8IP3 (IntAct/BioGRID) [PMID 14968112]; MARK1 (IntAct) [PMID 14968112]; MB21D2 (IntAct/BioGRID) [PMID 35384245]; MDK (BioGRID/HPRD) [PMID 12122009]; MEP1B (IntAct/BioGRID) [PMID 14968112]; MIA3 (IntAct/BioGRID) [PMID 35384245]; MTIF2 (IntAct/BioGRID) [PMID 14968112]; MYBPC2 (BioGRID) [PMID 14968112]; MYH10 (BioGRID) [PMID 16105984]; MYH9 (BioGRID) [PMID 16105984]; MYLK (IntAct/BioGRID) [PMID 14968112]; MYO6 (BioGRID) [PMID 16105984]; NBEA (IntAct/BioGRID) [PMID 35384245]; NCAPG (IntAct) [PMID 14968112]; NCK1 (IntAct/BioGRID) [PMID 35384245]; NDC1 (IntAct/BioGRID) [PMID 35384245]; NHLRC2 (BioGRID) [PMID 31594818]; NISCH (IntAct/BioGRID) [PMID 35384245]; NPM1 (IntAct/HPRD) [PMID 11888936, 12748172, 14968112]; NRP1 (IntAct/BioGRID) [PMID 35384245]; NSUN2 (IntAct/BioGRID) [PMID 35384245]; NTPCR (IntAct/BioGRID) [PMID 35384245].
ALK interacts with NUBP2 (IntAct/BioGRID) [PMID 35384245]; NUDCD3 (IntAct/BioGRID) [PMID 35384245]; NUDT19 (IntAct/BioGRID) [PMID 35384245]; NUMA1 (IntAct) [PMID 14968112]; NUMB (IntAct/BioGRID) [PMID 35384245]; NUMBL (IntAct/BioGRID) [PMID 35384245]; NUP155 (IntAct/BioGRID) [PMID 35384245]; NUP37 (IntAct/BioGRID) [PMID 35384245]; NUP98 (IntAct) [PMID 14968112]; OSBPL8 (IntAct/BioGRID) [PMID 35384245]; P4HA1 (IntAct/BioGRID) [PMID 35384245]; P4HA2 (IntAct/BioGRID) [PMID 35384245]; PCM1 (BioGRID) [PMID 35384245]; PDCL3 (IntAct/BioGRID) [PMID 35384245]; PDIA4 (IntAct/BioGRID) [PMID 35384245]; PDLIM3 (BioGRID) [PMID 16105984]; PDLIM5 (IntAct) [PMID 14968112]; PDX1 (IntAct/BioGRID) [PMID 14968112]; PDZD8 (IntAct/BioGRID) [PMID 35384245]; PEAK1 (IntAct/BioGRID) [PMID 35384245]; PFDN1 (IntAct/BioGRID) [PMID 35384245]; PFDN4 (IntAct/BioGRID) [PMID 35384245]; PFDN5 (IntAct/BioGRID) [PMID 35384245]; PFDN6 (IntAct/BioGRID) [PMID 35384245]; PFKP (IntAct/BioGRID) [PMID 35384245].
ALK interacts with PGRMC2 (IntAct/BioGRID) [PMID 35384245]; PIK3CB (BioGRID) [PMID 14968112]; PIK3R1 (IntAct/BioGRID) [PMID 16135792, 35384245]; PIK3R2 (IntAct/BioGRID) [PMID 14968112, 35384245]; PKM (IntAct) [PMID 24606918]; PLCB2 (IntAct/BioGRID) [PMID 14968112]; PLCG1 (IntAct/BioGRID/HPRD) [PMID 9174053, 9819383, 11888936, 14968112]; PLEKHA1 (IntAct/BioGRID) [PMID 35384245]; PPID (IntAct) [PMID 14968112]; PPM1A (IntAct/BioGRID) [PMID 28065597]; PPP2R5E (IntAct) [PMID 14968112]; PRKCQ (BioGRID) [PMID 14968112]; PTN (DIP/BioGRID/HPRD) [PMID 1848244, 11278720]; PTPN1 (IntAct/BioGRID) [PMID 35384245]; PTPN11 (IntAct/BioGRID) [PMID 35384245]; PTPRB (IntAct) [PMID 19167335]; PTPRG (IntAct) [PMID 19167335]; PTPRJ (IntAct) [PMID 19167335]; PTPRK (IntAct) [PMID 14968112]; PTPRZ1 (IntAct/HPRD) [PMID 17681947]; PXN (BioGRID) [PMID 16105984]; RAB35 (IntAct/BioGRID) [PMID 14968112]; RAB3GAP1 (IntAct/BioGRID) [PMID 35384245]; RACK1 (IntAct/BioGRID) [PMID 16105984, 35384245]; RAD17 (IntAct/BioGRID) [PMID 14968112].
ALK interacts with RASSF7 (IntAct/BioGRID) [PMID 35384245]; RET (IntAct/BioGRID) [PMID 35384245]; SCFD1 (IntAct/BioGRID) [PMID 35384245]; SDC4 (IntAct/BioGRID) [PMID 35384245]; SDF2L1 (IntAct/BioGRID) [PMID 35384245]; SEC23A (IntAct/BioGRID) [PMID 35384245]; SEC23B (IntAct/BioGRID) [PMID 35384245]; SEC23IP (IntAct/BioGRID) [PMID 35384245]; SEC24A (IntAct/BioGRID) [PMID 35384245]; SEC24B (IntAct/BioGRID) [PMID 35384245]; SEC31A (IntAct/BioGRID) [PMID 35384245]; SEC61A1 (IntAct/BioGRID) [PMID 35384245]; SEC63 (IntAct/BioGRID) [PMID 35384245]; SERPINH1 (IntAct/BioGRID) [PMID 35384245]; SH3GL3 (IntAct) [PMID 14968112]; SH3KBP1 (IntAct/BioGRID) [PMID 35384245]; SHC1 (IntAct/BioGRID/HPRD) [PMID 9174053, 11888936, 33961781, 35384245]; SHC3 (BioGRID/HPRD) [PMID 12185581]; SMAP1 (IntAct/BioGRID) [PMID 35384245]; SMARCA4 (IntAct) [PMID 14968112]; SMC6 (IntAct/BioGRID) [PMID 14968112]; SMCR8 (IntAct/BioGRID) [PMID 35384245]; SMPD4 (IntAct/BioGRID) [PMID 35384245]; SOCS1 (IntAct/BioGRID) [PMID 14968112]; SOCS5 (IntAct/BioGRID) [PMID 14968112].
ALK interacts with SRC (BioGRID) [PMID 16105984]; SRPRA (IntAct/BioGRID) [PMID 35384245]; SRPRB (IntAct/BioGRID) [PMID 35384245]; STAT3 (IntAct/BioGRID) [PMID 14968112]; STIM1 (IntAct/BioGRID) [PMID 35384245]; STIM2 (IntAct/BioGRID) [PMID 35384245]; SUMO1P1 (IntAct/BioGRID) [PMID 35384245]; SYAP1 (IntAct/BioGRID) [PMID 35384245]; TACC1 (IntAct/BioGRID) [PMID 35384245]; TFG (IntAct/BioGRID) [PMID 35384245]; TMEM201 (IntAct/BioGRID) [PMID 35384245]; TNFRSF8 (HPRD) [PMID 10641597]; TNK2 (BioGRID) [PMID 19815557]; TRIM13 (IntAct/BioGRID) [PMID 35384245]; TRIP13 (IntAct/BioGRID) [PMID 35384245]; TUBB4B (BioGRID) [PMID 16105984]; TUBGCP2 (BioGRID) [PMID 16105984]; UBASH3A (IntAct/BioGRID) [PMID 14968112]; UBE2N (IntAct/BioGRID) [PMID 35384245]; UNC45A (IntAct/BioGRID) [PMID 35384245]; UNC5B (IntAct/BioGRID) [PMID 35384245]; USO1 (IntAct/BioGRID) [PMID 35384245]; VAPB (IntAct/BioGRID) [PMID 35384245]; VAV3 (IntAct) [PMID 17998938]; VBP1 (IntAct/BioGRID) [PMID 35384245].
ALK interacts with VEZT (IntAct/BioGRID) [PMID 35384245]; VGF (BioGRID) [PMID 33961781]; VIM (BioGRID) [PMID 16105984]; WDR41 (IntAct/BioGRID) [PMID 35384245]; ZC3HC1 (BioGRID/HPRD) [PMID 12748172].